# Ferguson-Smith tumor

Organism: Homo sapiens
Source: Alliance of Genome Resources disease annotations
Evidence codes: IAGP association of genotype and phenotype

Associated genes (1):
- TGFBR1 (transforming growth factor beta receptor 1): implicated, IAGP

Identifier: DOID:5585
Synonyms: epithelioma, self-healing squamous, 1; ESS1; familial keratoacanthoma; Ferguson-Smith type epithelioma; MSSE; multiple self-healing epithelioma of Ferguson-Smith
Parent terms: is a keratoacanthoma
